Organism: Saccharomyces cerevisiae
Source: YeastEnrichr library GO Biological Process 2018
Set type: genes annotated to a Gene Ontology biological process

Genes (48):
SUB1 GCN5 LEO1 PDP3 SGV1 RPH1 MOT2 SPT5 SPT16 FKH2 CCR4 DST1 CDC39 JHD1 CAF130 NOT5 ESA1 SPN1 VPS34 YNG1 NPL3 TFG2 CET1 NAP1 RPT6
SPT6 POP2 RAT1 VPS15 NOT3 ELC1 CDC73 YKE2 HMT1 RTF1 FKH1 PAF1 GIM3 CAF40 SPT4 RSC6 CTK1 RPT4 XRN1 ASF1 CDC36 GIM5 PFD1

Set: regulation of transcription elongation from RNA polymerase II promoter (GO:0034243)
